Organism: Rattus norvegicus
Source: Gene Ontology annotations
Aspect: biological process
Further genes annotated only to more specific terms: 410
Evidence codes: IEA electronic annotation

Genes annotated directly (2):
- Pcbp4 (poly(rC) binding protein 4): involved in, IEA
- Apobec1: involved in, IEA

GO term: regulation of mRNA metabolic process
Any process that modulates the frequency, rate or extent of mRNA metabolic process.
Identifier: GO:1903311
Synonyms: regulation of mRNA metabolism
Parent terms: is a regulation of RNA metabolic process
Regulates: regulates mRNA metabolic process
Child terms with annotated genes: regulation of mRNA processing (143); regulation of mRNA catabolic process (289); regulation of mRNA modification (5); regulation of deadenylation-independent decapping of nuclear-transcribed mRNA (1); negative regulation of mRNA metabolic process (111); positive regulation of mRNA metabolic process (213)
